# membrane repolarization during atrial cardiac muscle cell action potential

Organism: Homo sapiens
Source: Gene Ontology annotations
Aspect: biological process
Evidence codes: IC inferred by curator; IMP mutant phenotype; ISS sequence or structural similarity

The process in which ions are transported across a membrane such that the atrial cardiomyocyte membrane potential changes in the direction from the positive membrane potential at the peak of the action potential towards the negative resting potential.

Genes annotated directly (5):
- KCNA5 (potassium voltage-gated channel subfamily A member 5): involved in, IMP PMID:19343045; IMP PMID:23264583
- KCNJ3 (potassium inwardly rectifying channel subfamily J member 3): involved in, IC PMID:20560207
- KCNJ5 (potassium inwardly rectifying channel subfamily J member 5): involved in, IMP PMID:20560207
- KCNN2 (potassium calcium-activated channel subfamily N member 2): involved in, ISS PMID:19139040
- KCNQ1 (potassium voltage-gated channel subfamily Q member 1): involved in, IMP PMID:12522251; IMP PMID:25786344

Identifier: GO:0098914
Parent terms: is a membrane repolarization during cardiac muscle cell action potential; is a atrial cardiac muscle cell membrane repolarization; part of atrial cardiac muscle cell action potential
